# Immunoglobulin subtype

Organism: Homo sapiens
Source: Harmonizome dataset InterPro Predicted Protein Domain Annotations
Set type: protein domain
Association: protein-protein domain associations by sequence similarity to domain signatures
Measurement: association by computational motif search

Genes (326):
PDGFRL, AMIGO1, FCGR2A, FCER1A, CD83, L1CAM, SEMA3F, IGSF8, LSR, SPEG, ILDR1, BCAM, KIR2DL3, SLAMF6, PILRB, CNTN5, SLAMF7, CD84, SEMA7A, OBSCN, CD80, CEACAM21, KIR2DL4, PTK7, FCRL4,
PDCD1LG2, VSTM1, MPIG6B, IL33R, KIRREL3, IGSF5, MCAM, OSCAR, MERTK, FCRL2, FCRLB, SIGLEC15, PILRA, PSG8, ALPK2, MALT1, CEACAM6, CEACAM8, MADCAM1, SIGLEC10, SIRPA, FLT4, VCAM1, MYLK, ICAM1,
PSG6, ADGRA3, SDK2, BTNL9, CADM1, FLT3, CD200R1, IGSF21, CSF1R, CD160, HAPLN3, SIRPB2, CD58, ISLR2, LAG3, NPTN, VSTM5, TIMD4, ESAM, CD48, LRIG2, LSAMP, LAIR2, TREM1, TTN,
JAM2, CD300LF, LOC102723996, KIR2DS3, PDGFRA, IL18R1, FGFR3, TREML1, KIR2DL2, LILRB5, BTN2A1, IGSF1, CNTN1, VSTM2B, NECTIN4, HEPACAM2, NECTIN3, PECAM1, CXADR, DSCAM, MXRA5, TMEM81, HEPACAM, FCMR, SCN3B,
SIGLEC8, MYOT, AXL, FCGR1BP, BTNL3, PSG11, CD19, ADGRA2, FCGR3B, IGFN1, MYBPHL, LOC102725035, PDGFRB, TMIGD2, AGER, ERMAP, LRIG1, IGSF11, VCAN, LILRA4, OBSL1, LILRB4, SEMA3E, PTPRK, DSCAML1,
KDR, TARM1, GP6, TREML2, SCN4B, NTM, AMIGO2, PTPRT, CD276, CD7, SCN2B, VSTM2A, BTN3A2, SIRPB1, MDGA2, CEACAM1, NCR3, NEXN, KIR2DS4, CD96, IL1RAPL1, LILRA1, BTLA, DCC, CD300C,
PSG7, MYBPC2, SDK1, SIGLEC5, NEO1, SIGLEC9, CD300E, KIR2DL1, CD33, ICAM5, TIGIT, IL1R1, CNTN4, LILRB1, FGFRL1, IGSF3, CADM3, FCAMR, NECTIN2, FCRL1, VSIG1, HHLA2, BOC, PIGR, SEMA3B,
IL11RA, LILRA3, IGSF9B, SEMA3A, CNTN2, FCRL6, FCGR2C, PSG9, SIGLEC6, KIR2DS2, AMIGO3, MMP23B, PTPRU, VSIG4, SEMA4C, LRIG3, CD4, KIR3DL3, CRTAM, JAML, MILR1, KIR2DS1, SNHG28, IL36R, MYBPH,
FCRL5, SIGLEC11, BTNL8, ALCAM, IZUMO1, HAPLN2, CEACAM5, IGLON5, ADGRF5, CD300LD, SIRPG, VSIR, HAVCR2, BTNL2, KIR3DL1, CD200, ILDR2, CEACAM16, TREM2, LY9, SEMA4G, CD300A, OPCML, CD79B, PSG2,
PSG4, FCRL3, NCR2, FCGR2B, IL18RAP, HAVCR1, CADM2, CD22, VSIG10L, SIGLEC1, MYOM1, VSIG2, LILRB3, KIR3DS1, CD8B, CADM4, CEACAM3, LILRA2, FCGR3A, NCR3LG1, CEACAM20, CHL1, VSTM2L, CNTN6, FCRLA,
SEMA4D, CDON, NFAM1, CLMP, TAPBPL, VSIG10, MYBPC3, SEMA3D, ADAMTSL3, SIRPD, BSG, CD274, HMCN1, IGSF9, PSG5, BTN2A2, FLT1, IGSF6, BTN3A1, TYRO3, SIGLEC7, MDGA1, CEACAM7, ICAM3, KIR3DL2,
IL1R2, MYOM2, CD300LG, VSTM4, CD300LB, MYBPC1, MAG, NEGR1, VTCN1, CD101, IGSF10, JAM3, PSG1, CEACAM4, NPHS1, IL1RAP, NCAN, IL1RAPL2, SEMA3G, KIT, EMB, SLAMF9, LAIR1, TREML4, PTGFRN,
UNC5A, NTRK1, KIRREL1, NFASC, MXRA8, KIRREL2, CNTN3, PTPRM, NCR1, FCAR, IGFBP7, THY1, IGSF22, NRCAM, CD244, NTRK3, NECTIN1, BTN3A3, TIE1, SIGLEC14, PSG3, MYOM3, SIGLEC12, LY6G6F, SEMA3C,
FCGR1A

Link: https://www.ebi.ac.uk/interpro/entry/IPR003599
